Organism: Mus musculus
Source: Enrichr library MGI Mammalian Phenotype 2017
Set type: genes associated with a phenotype

Genes (36):
Bbc3 Cbfb Cbl Cd47 Csf1 Dido1 Fas Fli1 Foxn1 Gnrh1 Hmox1 Hprt1 Ighm Ikzf1 Il2rg Jak3 Jarid2 Lat Ncaph2 Nkx2-3 Npy1r Pfdn1 Ppp1r15a Ptprj Rel
Rhoh Rorc Runx2 Sell Slc4a1 Spta1 Tcra Tnfsf11 Tspan33 Vav1 Zap70

Gene list: MP:0008826 abnormal splenic cell ratio
